Organism: Aspergillus nidulans FGSC A4
Source: Gene Ontology annotations
Aspect: cellular component
Evidence codes: IBA biological aspect of ancestor; IEA electronic annotation

Genes annotated directly (1):
- ANIA_01504: part of, IBA; IEA

GO term: SAS acetyltransferase complex
A protein complex that possesses histone acetyltransferase activity and links histone acetylation to the assembly of transcriptionally silent chromatin. In vitro, the complex acetylates lysine 16 of histone H4 and lysine 14 of histone H3, although the latter may not be relevant in vivo. The complex contains a catalytic subunit and at least two other subunits; in Saccharomyces, the catalytic subunit is Sas2p and additional subunits are Sas4p and Sas5p.
Identifier: GO:0033255
Synonyms: SAS-I complex
Parent terms: is a piccolo histone acetyltransferase complex
